# synaptic assembly at neuromuscular junction

Organism: Mus musculus
Source: Gene Ontology annotations
Aspect: biological process
Evidence codes: IBA biological aspect of ancestor; IDA direct assay; IGI genetic interaction; IMP mutant phenotype

The assembly of a synapse at a neuromuscular junction.

Genes annotated directly (6):
- Lrp4 (low density lipoprotein receptor-related protein 4): acts upstream of or within, IMP PMID:17119023 | involved in, IDA PMID:18957220
- Efhc2 (EF-hand domain (C-terminal) containing 2): involved in, IBA
- Large1 (LARGE xylosyl- and glucuronyltransferase 1): acts upstream of or within, IMP PMID:19346129
- Dag1 (dystroglycan 1): involved in, IMP PMID:11157973
- Kcnj8 (potassium inwardly-rectifying channel, subfamily J, member 8): acts upstream of or within, IMP PMID:26142302
- App (amyloid beta precursor protein): acts upstream of or within, IGI with Aplp2 PMID:15689559

Identifier: GO:0051124
Parent terms: is a synapse assembly; is a neuromuscular junction development; is a developmental growth
